Organism: Homo sapiens
Source: ChEA3 tissue library, fibroblast
Content: genes co-expressed with the factor in samples of this tissue

Co-expressed genes (300):
RP13-279N23.2, RP11-666A8.11, SEPTIN2P1, RP11-702C7.2, RHOQP3, RP11-715F3.1, HIPK4, RPL37P4, SNRNP48, ZNF337, MTND2P8, RP11-263C16.2, MTCO1P3, CDK8, RPS26P43, RPL35AP35, RP3-403A15.1, CTC-498M16.3, LSM6P2, MT1B, FIZ1, DTD2, NUB1, RP11-497K15.1, RP11-410L14.1,
RP5-1099C19.2, PRRC2C, RP11-809N8.5, PTMAP1, CDH2, HMGB1P41, MNT, RP11-563H6.1, CMIP, MTCYBP16, MT1P3, PSMC1P5, MTCYBP7, AC005336.5, ATP11C, PRKD1, OSER1, MTCO1P18, RPL5P11, BYSL, H3P36, EEF1A1P20, NAV1, RP11-490D19.8, ZZZ3,
MINDY2, TLE4, HIVEP1, RPL5P32, MTCO2P2, MTCO1P14, SIPA1L1, PRPF38B, RP11-420A21.1, NAPG, HMGB1P27, BPTF, PMM2, CTD-3066C23.1, RP11-352E6.2, RP11-4M23.4, POLRMTP1, EIF4G3, ID4, SH3RF1, EIF4EBP2, GLI2, RP11-255B23.1, OTUD4P1, RHOQP2,
GADD45A, PEAK1, CREB1, UPF3A, EP300, KMT2E, MAML2, ZNF532, WAC, KMT2C, MPHOSPH8, NUP214, RPL12P44, ARID1A, SLFN12, POGZ, ELF5, KLRC1, SETD5, ZC3H13, ASIC1, BRD4, VGLL4, RP11-267J23.4, KCNC4,
ANKRD50, HERC2P9, RP1-206D15.5, TATDN1, RBM25, KANSL1, LARP1, KMT2A, SPRED3, GOLGA6L1, AC079776.4, UBE2H, APBB2, RP11-181C21.4, CDKN2D, PBRM1, LRRFIP1, FRMPD3, RP5-1189B24.1, NFAT5, CTC-287O8.1, PLEKHG2, PRDM2, ERC1, RP11-218F4.2,
TJP1, MT-ND1, AFF1, FRMD4A, CNOT2, MPRIPP1, RPL23P11, CDK6, KIAA1549, ADGRG2, DOCK10, ZCCHC3, RFX7, ENAH, TMF1, PTPN14, GDPD4, CALD1, ASH1L, RASAL2, MACF1, RERE, KLF7, CDC73, CCDC88A,
PCDH8P1, ASXL2, CREBBP, INHBA, RPL12P17, AC016549.1, PPP1R12A, TMEM131, MLLT10, OXTR, ANKRD36B, TCF4, GARRE1, CTB-159G17.3, NCOA6, RANBP9, NLK, SPINK9, SLC60A2, MYH10, AAK1, PDPK2P, ARID1B, FIP1L1, ELF1,
HMGN1P8, CHD2, SUPT20H, AL691477.1, AC093826.1, RBBP6, RP11-718B12.5, TXLNGY, ADAMTS12, ITGAE, PAPPA, AL353898.1, AC069542.1, MRAS, AC087650.1, TTYH1, ZNF618, PTPRB, AC016577.1, PDE4B, PSME4, GATAD2B, PRKCA, C12orf71, ZXDB,
AC005086.2, ARHGAP32, MTND5P14, LCOR, WNK1, MTATP6P1, MYSM1, ZMIZ1, USF3, AC007347.1, SHROOM3, ACOT11, ATF7, AMIGO2, NLGN4Y, IKZF4, MBD5, PDE1C, ANKRD17, NPM1P40, PDLIM5, MT-ND2, AC055733.1, BDP1, QKI,
AC006335.11, ZFP36L1, USP32P2, UTRN, RBPMS, CCDC120, PHACTR4, CCSER2, PDILT, AC016142.1, AC104981.1, AL133335.1, FBLIM1, CD72, ZFY, RP5-1174J21.1, ZFC3H1, TBC1D27P, MT-CO2, AC008759.1, NEXN, MRTFB, PPIG, NECTIN4-AS1, LUZP1,
PTMAP2, RP11-7F17.1, CEMIP2, MTCO3P27, RP11-83J16.3, RP11-274B21.1, LETM2, DOCK5, ROCK1, AL365202.1, TAB2, RAD50, DSP, CSMD2, AC073657.1, C2orf80, DEPDC5, TPM1, DLK2, SRRM1, LARGE1, LPCAT2, FIGN, FPR2, ABI2,
RP11-81B10.2, MAP4K4, NAV3, PACS1, IGHVII-23-1, PATL1, AC068724.1, DNAAF1, MED14, GLRA1, CREB3L2, BICD1, SEC14L4, GSK3B, MT-ND5, LATS2, AC109829.2, MYADM, VLDLR, MBNL1, SPEN, MYO1F, UBE4B, AL353662.1, LEAP2

Transcription factor: ZNF827 (zinc finger protein 827)
